MADH6 messenger RNA (MADH6 mRNA)
Therapeutic Target Database, literature-reported target

Gene: SMAD6
Synonyms: hSMAD6 (mRNA); Smad6 (mRNA); SMAD family member 6 (mRNA); SMAD 6 (mRNA); Mothers against decapentaplegic homolog 6 (mRNA); Mothers against DPP homolog 6 (mRNA); MADH6 (mRNA); MAD homolog 6 (mRNA)
Class: mRNA target
Function: Suppresses IL1R-TLR signaling through its direct interaction with PEL1, preventing NF-kappa-B activation, nuclear transport and NF-kappa-B-mediated expression of proinflammatory genes. May block the BMP-SMAD1 signaling pathway by competing with SMAD4 for receptor-activated SMAD1-binding. Binds to regulatory elements in target promoter regions. Acts as a mediator of TGF-beta and BMP antiflammatory activity.

Drugs by highest clinical status
Investigative: ISIS 101987; ISIS 101952; ISIS 101983; ISIS 101985; ISIS 101986; ISIS 101996; ISIS 101998; ISIS 101995; ISIS 101984; ISIS 101997; ISIS 101960
